CHPT1
Homo sapiens, miEAA, NPInter mature

microRNAs (43):
- hsa-miR-1202
- hsa-miR-125a-3p
- hsa-miR-1289
- hsa-miR-134-5p
- hsa-miR-137-3p
- hsa-miR-144-3p
- hsa-miR-148a-3p
- hsa-miR-148b-3p
- hsa-miR-149-3p
- hsa-miR-152-3p
- hsa-miR-16-1-3p
- hsa-miR-1825
- hsa-miR-190b-5p
- hsa-miR-1910-5p
- hsa-miR-1911-3p
- hsa-miR-199a-3p
- hsa-miR-199b-3p
- hsa-miR-202-3p
- hsa-miR-2116-3p
- hsa-miR-22-3p
- hsa-miR-301a-3p
- hsa-miR-301b-3p
- hsa-miR-3118
- hsa-miR-3182
- hsa-miR-3198
- hsa-miR-369-3p
- hsa-miR-374a-3p
- hsa-miR-374b-3p
- hsa-miR-4276
- hsa-miR-4309
- hsa-miR-4317
- hsa-miR-449c-3p
- hsa-miR-545-3p
- hsa-miR-548m
- hsa-miR-548q
- hsa-miR-550a-5p
- hsa-miR-554
- hsa-miR-575
- hsa-miR-582-3p
- hsa-miR-624-3p
- hsa-miR-664a-3p
- hsa-miR-770-5p
- hsa-miR-943
